# R2/R5 cell fate commitment

Organism: Drosophila melanogaster
Source: Gene Ontology annotations
Aspect: biological process
Evidence codes: IMP mutant phenotype

The process in which the R2/R5 photoreceptors commit to their cell fate. R2 and R5 are paired photoreceptors which contribute the outer rhabdomeres.

Genes annotated directly (1):
- ro (rough): involved in, IMP PMID:1974228

Identifier: GO:0007463
Parent terms: is a compound eye photoreceptor fate commitment; part of R2/R5 cell differentiation
